Organism: Mus musculus
Source: miEAA, miRTarBase mature

microRNAs (2):
mmu-miR-7b-5p, mmu-miR-24-3p

microRNA set: Snap47
